# head development

Organism: Drosophila melanogaster
Source: Gene Ontology annotations
Aspect: biological process
Evidence codes: IMP mutant phenotype

The biological process whose specific outcome is the progression of a head from an initial condition to its mature state. The head is the anterior-most division of the body.

Genes annotated directly (4):
- cnc (cap-n-collar): involved in, IMP PMID:10952900
- Dfd (Deformed): involved in, IMP PMID:10952900
- maf-S (maf-S): involved in, IMP PMID:10952900
- dhd (deadhead): involved in, IMP PMID:7516301

Further genes annotated to more specific terms (146):
ab, Actbeta, alpha-Cat, Antp, Apc, Apc2, Appl, apt, ash2, asp, ato, babo, bchs, brat, bsh, bsk, btd, bun, bwa, cas, cbc, ccb, ced-6, CG11035, CG17739,
chic, chinmo, cib, CkIIbeta, croc, D, DAAM, Dab, dac, dati, Dg, Dhc64C, disco, Dll, Dmtn, dpp, Dr, drl, drosha, Dscam1, E5, eas, ebo, ecd, EcR,
ems, en, enok, Eph, Ephrin, eve, exd, ey, eyg, Fas2, fdl, Fmr1, Frl, ftz-f1, gcm, Git, gt, hb, hh, Hr51, hry, hth, ind, Invadolysin, jing,
kn, l(3)neo38, lab, Lis-1, lms, lncRNA:CR32730, lncRNA:let7C, LpR1, LpR2, mbm, mbt, Mcm3, MCPH1, Mgat1, mir-279, mir-317, mir-let7, mud, myo, Nipped-B, noc, Nrg, oc, orion, pasha,
pb, pros, PsGEF, Ptpmeg, rg, rho, RhoGAPp190, robl, robo2, robo3, Rrp40, Sema5c, shg, shot, sim, slp1, SMC1, Smox, Sox14, Sox21a, Sox21b, SoxN, Src64B, ssh, stan,
sv, Tao, tap, Ten-a, tgo, tio, tll, toe, toy, trio, tsh, tsr, twf, Uba1, unpg, usp, vap, vn, vnd, vvl, wor

Identifier: GO:0060322
Parent terms: is a animal gross anatomical part developmental process
Child terms with annotated genes: brain development (127); head segmentation (21); head morphogenesis (5); anterior head development (8)
